Organism: Homo sapiens
Source: PanelApp Australia gene panels (green: diagnostic grade; amber: borderline; red: low evidence)

Genes on the panel (217):
- CREBBP: green, (monoallelic; Rubinstein-Taybi syndrome 1, MIM# 180849; Menke-Hennekam syndrome 1, MIM# 618332) PMID:10699051 PMID:17855048
- TRMT10A: green, (biallelic; Microcephaly, short stature, and impaired glucose metabolism 1, MIM# 616033; MONDO:0000208) PMID:24204302 PMID:25053765
- HDAC8: green, (x-linked; Cornelia de Lange syndrome 5, MIM# 300882) PMID:30614194 PMID:24403048
- CDK4: green, (biallelic; Microcephaly 31, primary, autosomal recessive, MIM# 621507) PMID:40210435 PMID:41856556
- SMC3: green, (monoallelic; Cornelia de Lange syndrome 3, MIM# 610759) PMID:25125236 PMID:25655089
- DDX11: green, (biallelic; Warsaw breakage syndrome, MONDO:0013252)
- NRAS: green, (monoallelic; Noonan syndrome 6, MIM# 613224) PMID:19966803 PMID:19775298
- STAT3: green, (monoallelic; Autoimmune disease, multisystem, infantile-onset, 1 MIM# 615952; Lymphoproliferation) PMID:25349174 PMID:25038750
- ACAN: green, (both monoallelic and biallelic (but biallelic mutations cause a more severe disease form); Short stature and advanced bone age, with or without early-onset osteoarthritis and/or osteochondritis dissecans, MIM# 165800; Spondyloepimetaphyseal dysplasia,) PMID:24762113 PMID:27870580
- DHCR7: green, (biallelic; Smith-Lemli-Opitz syndrome, MIM#270400)
- CDC6: green, (biallelic; Meier-Gorlin syndrome 5 (MIM#613805)) PMID:21358632 PMID:42496035
- SOS1: green, (monoallelic; Noonan syndrome 4, MIM# 610733) PMID:17143285 PMID:17586837
- LARP7 (La ribonucleoprotein 7, transcriptional regulator): green, (biallelic; Alazami syndrome, MIM# 615071; Microcephalic primordial dwarfism, Alazami type MONDO:0014031) PMID:22865833 PMID:21937992
- DNMT3B: green, (biallelic; Immunodeficiency-centromeric instability-facial anomalies syndrome 1, MIM#	242860) PMID:10647011 PMID:23486536
- NSMCE2: amber, (biallelic; Seckel syndrome 10, MONDO:0014991) PMID:25105364
- FANCF (FA complementation group F): green, (biallelic; Fanconi anaemia, complementation group F 603467; MONDO:0011325) PMID:10615118 PMID:31288759
- TBCE: green, (biallelic; Kenny-Caffey syndrome, type 1, MIM# 244460; Hypoparathyroidism-retardation-dysmorphism syndrome, MIM# 241410, Sanjad-Sakati syndrome) PMID:12389028 PMID:26029652
- IGF2: green, (monoallelic; Silver-Russell syndrome 3, MIM #616489) PMID:26154720 PMID:31544945
- BRD4: green, (monoallelic; Cornelia de Lange syndrome, MONDO:0016033) PMID:29379197 PMID:30302754
- MAP2K1: green, (monoallelic; Cardiofaciocutaneous syndrome 3, MIM# 615279) PMID:23321623 PMID:16439621
- LIG1: green, (biallelic; Combined immunodeficiency; Lymphopaenia) PMID:1581963 PMID:1351188
- NHLRC2: green, (biallelic; Fibrosis, neurodegeneration, and cerebral angiomatosis (FINCA) syndrome MIM#618278) PMID:29423877 PMID:32435055
- NHEJ1: green, (biallelic; Severe combined immunodeficiency with microcephaly, growth retardation, and sensitivity to ionizing radiation, MIM# 611291; MONDO:0012650) PMID:16439204 PMID:16439205
- POLR3A (RNA polymerase III subunit A): green, (biallelic; Wiedemann-Rautenstrauch syndrome, MONDO:0009910)
- ORC1: green, (biallelic; Meier-Gorlin syndrome 1, MIM# 224690; MONDO:0009143) PMID:21358632 PMID:22333897
- RPL10: green, (x-linked; Intellectual developmental disorder, X-linked, syndromic, 35 MIM# 300998; severe growth retardation) PMID:25316788 PMID:25846674
- PITX2: green, (monoallelic; Axenfeld-Rieger syndrome, type 1, MIM# 180500)
- RPS6KA3 (ribosomal protein S6 kinase A3): green, (x-linked; Coffin-Lowry syndrome MIM# 303600; Intellectual disability) PMID:6879200
- ATRIP: green, (biallelic; Seckel syndrome, MONDO:0019342, ATRIP-related) PMID:23144622 PMID:40029331
- MED24: red, (monoallelic; Isolated short stature, MONDO:1010112) PMID:30809043
- RNF168: green, (biallelic; RIDDLE syndrome MIM# 611943; Radiosensitivity) PMID:19203578 PMID:21394101
- MPLKIP: green, (biallelic; Trichothiodystrophy 4, nonphotosensitive, MIM# 234050; MONDO:0021013) PMID:15645389 PMID:16977596
- HRAS: green, (monoallelic; Costello syndrome, MIM# 218040) PMID:16969868 PMID:16443854
- NIPBL: green, (monoallelic; Cornelia de Lange syndrome 1, MIM # 122470) PMID:16604071 PMID:20358602
- IFT172 (intraflagellar transport 172): red, (biallelic; GH deficiency, retinopathy, metaphyseal dysplasia) PMID:25664603
- OBSL1: green, (biallelic; 3-M syndrome 2, MIM #612921) PMID:21737058 PMID:19481195
- FANCL: green, (biallelic; Fanconi anemia, complementation group L, MIM# 614083; MONDO:0013566) PMID:25754594 PMID:12724401
- RAD21: green, (monoallelic; Cornelia de Lange syndrome 4, MIM # 614701) PMID:22633399 PMID:32193685
- ERCC4: green, (biallelic; Fanconi anemia, complementation group Q, MIM# 615272; MONDO:0014108) PMID:23623386 PMID:23623389
- ZNF668: amber, (biallelic; Neurodevelopmental disorder with poor growth, large ears, and dysmorphic facies, MIM# 620194) PMID:34313816 PMID:26633546
- CCDC8: green, (biallelic; 3-M syndrome 3, MIM# 614205) PMID:21737058 PMID:22325252
- RNPC3: green, (biallelic; Growth hormone deficiency; Intellectual disability) PMID:32462814 PMID:29866761
- ERCC5: green, (biallelic; Cerebrooculofacioskeletal syndrome 3, MIM# 616570; MONDO:0014696) PMID:7951246 PMID:9096355
- TRPS1: green, (monoallelic; Trichorhinophalangeal syndrome, type I, OMIM # 190350; Trichorhinophalangeal syndrome, type III, OMIM # 190351) PMID:11112658 PMID:10615131
- FOSL2: green, (monoallelic; Aplasia cutis-enamel dysplasia syndrome, MIM# 620789) PMID:36197437
- DCAF15: amber, (biallelic; Cornelia de Lange syndrome, MONDO:0016033, DCAF15-related)
- BRCA1: green, (biallelic; Fanconi anaemia, complementation group S, MIM#	617883) PMID:23269703 PMID:29133208
- FANCM: red, (biallelic; Fanconi anaemia) PMID:16116422 PMID:25078778
- RNF113A: green, (x-linked; Trichothiodystrophy 5, nonphotosensitive; OMIM #300953) PMID:25612912 PMID:31793730
- MAP2K2: green, (monoallelic; Cardiofaciocutaneous syndrome 4, MIM# 615280) PMID:16439621 PMID:21396583
- ZBTB24: green, (biallelic; Immunodeficiency-centromeric instability-facial anomalies syndrome 2, MIM#	614069; MONDO:0013553) PMID:21596365 PMID:21906047
- LHX4: green, (monoallelic; Pituitary hormone deficiency, combined, 4, MIM# 262700) PMID:11567216 PMID:17527005
- SMC5: green, (biallelic; Atelis syndrome 2, MIM# 620185) PMID:36333305
- FANCE: green, (biallelic; Fanconi anaemia, complementation group E, MIM# 600901; MONDO:0010953) PMID:11001585 PMID:31586946
- BRCA2 (BRCA2 DNA repair associated): green, (biallelic; Fanconi anaemia, complementation group D1, MIM# 605724) PMID:24395671 PMID:11239453
- PROKR2: red, (monoallelic; Hypogonadotropic hypogonadism 3 with or without anosmia MIM# 244200; Kallmann syndrome (KS)) PMID:22319038 PMID:18559922
- GHR: green, (both monoallelic and biallelic; Growth hormone insensitivity, partial, MIM# 604271; Laron dwarfism, MIM# 262500) PMID:1999489 PMID:8488849
- BRIP1: green, (biallelic; Fanconi anaemia, complementation group J, MIM# 609054) PMID:14630800 PMID:16153896
- HEATR3: green, (biallelic; Bone marrow failure, short stature, facial and acromelic dysmorphic features, and mild intellectual disability; Diamond-Blackfan anaemia 21, MIM# 620072)
- FBXO22: green, (biallelic; Neurodevelopmental disorder, MONDO:0700092, FBXO22-related)
- RIT1: green, (monoallelic; Noonan syndrome 8, MIM# 615355) PMID:24939608 PMID:25124994
- BAP1: green, (monoallelic; Kury-Isidor syndrome	, MIM#619762)
- ZFP57: green, (biallelic; Diabetes mellitus, transient neonatal 1, MIM# 601410) PMID:18622393
- SLX4: green, (biallelic; Fanconi anemia, complementation group P, MIM# 613951) PMID:21240275 PMID:21240277
- ERCC3: green, (biallelic; Trichothiodystrophy 2, photosensitive, MIM# 616390; Xeroderma pigmentosum, group B 61, MIM#0651) PMID:2167179 PMID:10447254
- TRIM37: green, (biallelic; Mulibery nanism, MIM#253250) PMID:10888877 PMID:12754710
- BLM: green, (biallelic; Bloom syndrome, MIM# 210900)
- NBN: green, (biallelic; Nijmegen breakage syndrome, MIM# 251260; MONDO:0009623) PMID:33488600 PMID:33082212
- GIT1: green, (biallelic; Neurodevelopmental disorder, MONDO:0700092, GIT1-related) PMID:42360756
- CEP57 (centrosomal protein 57): green, (biallelic; Mosaic variegated aneuploidy syndrome 2, MIM#614114) PMID:24259107 PMID:21552266
- ARCN1: green, (monoallelic; Short stature, rhizomelic, with microcephaly, micrognathia, and developmental delay (MIM#617164)) PMID:35300924
- RAF1: green, (monoallelic; Noonan syndrome 5, MIM# 611553) PMID:17603483 PMID:17603482
- PFAS: amber, (biallelic; Inborn error of metabolism, MONDO:0019052, PFAS-related) PMID:40421664
- MCM5: red, (biallelic; Meier-Gorlin syndrome 8 (MIM#617564)) PMID:28198391
- CDKN1C: green, (monoallelic; IMAGe syndrome, MIM# 614732; Silver-Russell syndrome) PMID:22634751 PMID:33076988
- GINS3: green, (biallelic; Meier-Gorlin syndrome 9, MIM# 621512) PMID:35603789
- ERCC8 (ERCC excision repair 8, CSA ubiquitin ligase complex subunit): green, (biallelic; Cockayne syndrome, type A, MIM# 216400; MONDO:0019569) PMID:7664335 PMID:19894250
- FGD1: green, (x-linked; Aarskog-Scott syndrome, MIM # 305400) PMID:7954831 PMID:20082460
- INSR: green, (biallelic; Leprechaunism, MIM# 246200; Rabson-Mendenhall syndrome, MIM# 262190) PMID:8105179 PMID:7815442
- TRIP13: green, (biallelic; Mosaic variegated aneuploidy syndrome 3, MIM# 617598) PMID:28553959
- WBP4: green, (biallelic; Neurodevelopmental disorder, MONDO:0700092, WBP4-related)
- PCDHGC4: green, (biallelic; Neurodevelopmental disorder with poor growth and skeletal anomalies, MIM# 619880) PMID:34244665
- BUB1B: green, (biallelic; Mosaic variegated aneuploidy syndrome 1, MIM#257300) PMID:18548531
- SMC1A: green, (x-linked; Cornelia de Lange syndrome 2, OMIM # 300590, MONDO:0010370) PMID:16604071 PMID:20358602
- UBE2T: green, (biallelic; Fanconi anemia, complementation group T, MIM# 616435) PMID:26046368 PMID:32646888
- WRN: green, (biallelic; Werner syndrome, MIM# 277700; MONDO:0010196) PMID:28476236 PMID:8602509
- SMC6: amber, (biallelic; Neurodevelopmental disorder, MONDO:0700092, SMC6-related)
- FANCB: green, (x-linked; Fanconi anaemia, complementation group B, MIM# 300514) PMID:15502827
- CEP295: green, (biallelic; Seckel syndrome 11, OMIM # 620767)
- ANAPC1: green, (biallelic; Rothmund Thomson syndrome type 1, OMIM:618625, MONDO:0016368) PMID:31303264
- SCUBE3: green, (biallelic; Short stature, facial dysmorphism, and skeletal anomalies with or without cardiac anomalies OMIM:619184; short stature, facial dysmorphism, and skeletal anomali) PMID:33308444
- GTF2H5: green, (biallelic; Trichothiodystrophy 3, photosensitive, MIM# 616395; MONDO:0014619) PMID:15220921 PMID:30359777
- GPR161 (G protein-coupled receptor 161): red, (biallelic; Pituitary stalk interruption syndrome MONDO:0019828, GPR161-related) PMID:25322266
- ERCC2: green, (biallelic; Cerebrooculofacioskeletal syndrome 2, MIM# 610756; Trichothiodystrophy 1, photosensitive, MIM# 601675) PMID:7849702 PMID:9758621
- ANTXR1: green, (biallelic; GAPO syndrome, MIM# 230740) PMID:23602711 PMID:25045128
- FGFR3: green, (monoallelic; Hypochondroplasia, MIM#146000)
- SOX2: green, (monoallelic; Microphthalmia, syndromic 3, MIM# 206900) PMID:15812812 PMID:16543359
- CENPT: amber, (biallelic; Syndromic disease, MONDO: 0002254, CENPT-related) PMID:29228025
- CBL: green, (monoallelic; Noonan syndrome-like disorder with or without juvenile myelomonocytic leukaemia, MIM# 613563; CBL-related disorder, MONDO:0013308) PMID:20619386 PMID:20543203
- ZPR1: amber, (biallelic; Growth restriction, hypoplastic kidneys, alopecia, and distinctive facies, MIM# 619321) PMID:29851065 PMID:40776660
- TRAIP: green, (biallelic; Seckel syndrome 9, MIM# 616777) PMID:26595769
- GNRHR: green, (biallelic; Isolated congenital growth hormone deficiency, MONDO:0000050) PMID:31231873 PMID:42054264
- RBBP8 (RB binding protein 8, endonuclease): amber, (biallelic; Seckel syndrome 2, MIM# 606744) PMID:24389050 PMID:21998596
- HESX1: green, (both monoallelic and biallelic; Septooptic dysplasia, MIM# 182230; Growth hormone deficiency with pituitary anomalies, MIM#182230) PMID:14561704 PMID:26781211
- RRAS2: green, (monoallelic; Noonan syndrome 12, MIM #618624) PMID:31130282
- PLK4: green, (biallelic; Microcephaly and chorioretinopathy 2, MONDO:0014516; Microcephaly and chorioretinopathy, autosomal recessive, 2, #MIM:616171) PMID:27650967 PMID:25320347
- MAPK1: green, (monoallelic; Noonan syndrome 13, MIM#619087) PMID:32721402
- SOS2: green, (monoallelic; Noonan syndrome 9, MIM# 616559) PMID:25795793 PMID:26173643
- NLRP2: amber, (other; Maternal effect gene- causing phenotypes that include IUGR) PMID:30877238 PMID:33090377
- IGF1: green, (both monoallelic and biallelic; Growth retardation with deafness and mental retardation due to IGF1 deficiency, MIM # 608747) PMID:8857020 PMID:15769976
- PIK3R1: green, (monoallelic; SHORT syndrome, OMIM # 269880) PMID:23810378 PMID:23810379
- ERCC1 (ERCC excision repair 1, endonuclease non-catalytic subunit): green, (biallelic; Hepatorenal syndrome, MONDO:0001382, ERCC1-related)
- KDM3B: green, (monoallelic; Diets-Jongmans syndrome, MIM# 618846; Intellectual disability) PMID:30929739
- NBAS: green, (biallelic; Short stature, optic nerve atrophy, and Pelger-Huet anomaly, MIM# 614800) PMID:31761904 PMID:20577004
- KMT2D: green, (monoallelic; Kabuki syndrome 1, MIM# 147920; KMT2D-associated neurodevelopmental syndrome) PMID:31949313 PMID:32083401
- HMGA2 (high mobility group AT-hook 2): green, (monoallelic; Silver-Russell syndrome 5, MIM# 618908; MONDO:0020795) PMID:25809938 PMID:29453418
- FRA10AC1: green, (biallelic; Neurodevelopmental disorder with growth retardation, dysmorphic facies, and corpus callosum abnormalities, MIM# 620113) PMID:34694367
- BTK: green, (x-linked; Isolated growth hormone deficiency, type III, with agammaglobulinaemia, MIM# 307200) PMID:8013627 PMID:7849697
- ORC4: green, (biallelic; Meier-Gorlin syndrome 2, MIM# 613800) PMID:21358632 PMID:22333897
- SHOX2: red, (monoallelic; Sinus Node Dysfunction; Atrial Fibrillation) PMID:30443179 PMID:16537395
- INTS1: green, (biallelic; Neurodevelopmental disorder with cataracts, poor growth, and dysmorphic facies, OMIM:618571, MONDO:0032817) PMID:28542170 PMID:31428919
- KANSL1: green, (monoallelic; Koolen-De Vries syndrome (MIM#610443)) PMID:22544363
- FAM111A: green, (monoallelic; Kenny-Caffey syndrome, type 2, MIM@	127000) PMID:32996714 PMID:23684011
- PROP1: green, (biallelic; Pituitary hormone deficiency, combined, 2 MIM# 262600; Ateliotic dwarfism with hypogonadism) PMID:20301521 PMID:31090814
- OTX2: green, (monoallelic; Pituitary hormone deficiency, combined, 6, MIM# 613986; Microphthalmia, syndromic 5, MIM# 610125) PMID:18728160 PMID:33950863
- IGFALS: green, (biallelic; Acid-labile subunit, deficiency of, MIM# 615961) PMID:14762184 PMID:21396577
- XRCC4 (X-ray repair cross complementing 4): green, (biallelic; Short stature, microcephaly, and endocrine dysfunction, MIM# 616541; MONDO:0014686) PMID:24389050 PMID:25728776
- SBDS: green, (biallelic; Shwachman-Diamond syndrome 1, MIM#	260400)
- BRAF: green, (monoallelic; Noonan syndrome 7, MIM# 613706; Cardiofaciocutaneous syndrome, MIM# 115150) PMID:16474404 PMID:21396583
- FANCC: green, (biallelic; Fanconi anemia, complementation group C, MIM# 227645; MONDO:0009213) PMID:16493006 PMID:1574115
- EIF1AX: green, (x-linked; Neurodevelopmental disorder, MONDO:0700092, EIF1AX-related) PMID:42337333
- PADI6: amber, (other; IUGR) PMID:33221824 PMID:32928291
- LIG4: green, (biallelic; LIG4 syndrome, MIM# 606593; microcephaly, growth retardation, immunodeficiency, developmental delay) PMID:11779494 PMID:16088910
- PPP1CB: green, (monoallelic; Noonan syndrome-like disorder with loose anagen hair 2; OMIM # 617506) PMID:27264673 PMID:27681385
- SLC30A7: red, (biallelic; Ziegler-Huang syndrome, MIM# 620501) PMID:36821639
- H19: red, (monoallelic; Silver-Russell syndrome, MIM# 180860)
- STAT5B: green, (both monoallelic and biallelic; Growth hormone insensitivity with immune dysregulation 1, autosomal recessive, MIM# 245590; Growth hormone insensitivity with immune dysregulation 2, autosomal ) PMID:13679528 PMID:15827093
- KMT2A: green, (monoallelic; Wiedemann-Steiner syndrome; OMIM #605130) PMID:22795537 PMID:25810209
- PCNT: green, (biallelic; Microcephalic osteodysplastic primordial dwarfism, type II, MIM# 210720; MONDO:0008872) PMID:18174396 PMID:12210304
- TOP3A: green, (biallelic; Microcephaly, growth restriction, and increased sister chromatid exchange 2, MIM# 618097) PMID:30057030 PMID:33631320
- ROR2: green, (biallelic; Robinow syndrome, autosomal recessive MIM# 268310; hypertelorism) PMID:10932186 PMID:10932187
- GNAI2: green, (monoallelic; Syndromic disease MONDO:0002254, GNAI2-related) PMID:40926810 PMID:39298586
- SRCAP: green, (monoallelic; Floating-Harbor syndrome, OMIM # 136140) PMID:22265015 PMID:22965468
- EP300: green, (monoallelic; Rubinstein-Taybi syndrome 2, MIM# 613684; Menke-Hennekam syndrome , MIM#2 618333) PMID:29506490 PMID:29460469
- ATM: green, (biallelic; Ataxia-telangiectasia, MIM# 208900) PMID:30137827
- SPRTN: green, (biallelic; Ruijs-Aalfs syndrome, MIM# 616200; MONDO:0014527) PMID:25261934
- PNPLA6: green, (biallelic; Oliver-McFarlane syndrome, MIM# 275400; Laurence-Moon syndrome, MIM# 245800) PMID:25480986 PMID:33818269
- RNU4ATAC: green, (biallelic; Microcephalic osteodysplastic primordial dwarfism, type I (MIM# 210710); Roifman syndrome (MIM# 616651)) PMID:21474760 PMID:23794361
- SMARCAL1: green, (biallelic; Schimke immune-osseous dysplasia MIM# 242900; T cell deficiency) PMID:20301550 PMID:17089404
- FANCD2: green, (biallelic; Fanconi anaemia, complementation group D2, MIM# 227646) PMID:11239454
- ERBB2: amber, (both monoallelic and biallelic; Congenital heart disease - left ventricular outflow tract obstruction defects; MONDO:0005453) PMID:40329538 PMID:33720042
- GH1: green, (both monoallelic and biallelic; Growth hormone deficiency, isolated, type IA, MIM# 262400; Growth hormone deficiency, isolated, type II, MIM# 173100) PMID:2840669 PMID:1603635
- POLE: green, (biallelic; FILS syndrome, MIM# 615139; IMAGE-I syndrome, MIM# 618336) PMID:30503519 PMID:23230001
- NLRP5: amber, (other; Short stature; Failure to thrive) PMID:26323243 PMID:29574422
- KHDC3L: red, (other; Silver-Russell syndrome) PMID:29574422
- ANKRD11 (ankyrin repeat domain 11): green, (monoallelic; KBG syndrome, MIM# 148050) PMID:21782149 PMID:33955014
- RECQL4: green, (biallelic; Rothmund-Thomson syndrome, type 2, MIM# 268400; RAPADILINO syndrome, MIM# 266280) PMID:10319867 PMID:12952869
- GHSR: green, (both monoallelic and biallelic; Growth hormone deficiency, isolated partial, MIM# 615925) PMID:16511605 PMID:25557026
- STT3A: green, (both monoallelic and biallelic; Congenital disorder of glycosylation, type Iw, AR, OMIM #615596; Congenital disorder of glycosylation, type Iw, autosomal dominant, MIM# 619714) PMID:23842455
- FANCG: green, (biallelic; Fanconi anaemia, complementation group G, MIM# 614082; MONDO:0013565) PMID:16493006 PMID:9806548
- TKT: amber, (biallelic; Short stature, developmental delay, and congenital heart defects; OMIM #617044) PMID:27259054
- SLC6A17: green, (biallelic; Intellectual developmental disorder, autosomal recessive 48, MIM# 616269) PMID:25704603 PMID:23672601
- PLAG1: green, (monoallelic; Silver-Russell syndrome 4, MIM # 618907) PMID:28796236 PMID:33291420
- THUMPD1: green, (biallelic; Syndromic disease, MONDO:0002254, THUMPD1-related)
- RAD51: green, (monoallelic; Fanconi anaemia, complementation group R, MIM# 617244) PMID:26253028 PMID:26681308
- DNA2: green, (biallelic; Seckel syndrome 8, MIM:615807) PMID:24389050 PMID:31045292
- FANCI: green, (biallelic; Fanconi anemia, complementation group I, MIM# 609053; MONDO:0012186) PMID:17452773 PMID:11239453
- GLI3: green, (monoallelic; Pallister-Hall syndrome, MIM# 146510) PMID:9054938 PMID:10945658
- CREB3L4: red, (monoallelic; Isolated congenital growth hormone deficiency, MONDO:0000050) PMID:34589056
- CDC45: green, (biallelic; Meier-Gorlin syndrome 7, MIM 617063) PMID:31474763 PMID:27374770
- CDT1: green, (biallelic; Meier-Gorlin syndrome 4, MIM# 613804; MONDO:0013431) PMID:21358632 PMID:21358631
- UBR1: green, (biallelic; Johanson-Blizzard syndrome, MIM#	243800)
- MSTO1: green, (biallelic; Myopathy, mitochondrial, and ataxia, OMIM:617675) PMID:29339779 PMID:28554942
- SLF2 (SMC5/6 complex localization factor 2): green, (biallelic; Atelis syndrome 1, MIM# 620184) PMID:36333305
- FANCA: green, (biallelic; Fanconi anaemia, complementation group A, MIM# 227650; MONDO:0009215) PMID:16493006 PMID:8896563
- ATR: green, (biallelic; Seckel syndrome 1, MIM# 210600) PMID:12640452 PMID:19620979
- IGF1R: green, (both monoallelic and biallelic; Insulin-like growth factor I, resistance to, MIM # 270450) PMID:14657428 PMID:22130793
- LZTR1: green, (both monoallelic and biallelic; Noonan syndrome 10; Noonan syndrome 2) PMID:25795793 PMID:29469822
- KDM6A: green, (x-linked; Kabuki syndrome 2, MIM# 300867) PMID:22197486 PMID:23076834
- RAD50: green, (biallelic; Nijmegen breakage syndrome-like disorder, MIM# 613078; MONDO:0013118) PMID:19409520 PMID:32212377
- NLRP7: amber, (other; IUGR) PMID:28561018
- GHRHR: green, (biallelic; Growth hormone deficiency, isolated, type IV, MIM# 618157) PMID:8528260 PMID:10084571
- GLI2: green, (monoallelic; Culler-Jones syndrome, MIM#615849; Holoprosencephaly 9, MIM# 61082) PMID:14581620 PMID:17096318
- RAP1B: amber, (monoallelic; Thrombocytopenia 1 with multiple congenital anomalies and dysmorphic facies, MIM# 620654) PMID:26280580 PMID:32627184
- PUF60: green, (monoallelic; Verheij syndrome, OMIM # 615583) PMID:19464398 PMID:24140112
- CEP152: green, (biallelic; Seckel syndrome 5, MIM#	613823) PMID:21131973
- KMT2C: green, (monoallelic; Kleefstra syndrome 2, MIM#617768; Neurodevelopmental disorder, MONDO:0700092, KMT2C-related) PMID:39013459
- CRIPT: green, (biallelic; Short stature with microcephaly and distinctive facies (MIM#615789); Rothmund-Thomson syndrome MONDO:0010002) PMID:24389050 PMID:27250922
- SAMD9: green, (monoallelic; MIRAGE syndrome, 617053) PMID:27182967
- DRG1: green, (biallelic; Tan-Almurshedi syndrome, MIM# 620641)
- ORC6: green, (biallelic; Meier-Gorlin syndrome 3, MIM# 613803) PMID:21358632 PMID:21358631
- POU1F1: green, (both monoallelic and biallelic; Pituitary hormone deficiency, combined, 1 MIM# 613038; pituitary hypoplasia) PMID:1302000 PMID:1472057
- PAPPA2: green, (biallelic; Short stature, Dauber-Argente type, MIM#619489) PMID:26902202 PMID:34272725
- CUL7: green, (biallelic; 3-M syndrome 1, MIM# 273750; Yakut short stature syndrome) PMID:16142236 PMID:19225462
- COG4 (component of oligomeric golgi complex 4): green, (monoallelic; Saul-Wilson syndrome, OMIM:618150; Microcephalic osteodysplastic dysplasia, Saul-Wilson type, MONDO:0019407) PMID:30290151 PMID:31949312
- MRAS: green, (monoallelic; Noonan syndrome 11, MIM#618499) PMID:28289718 PMID:31173466
- LHX3: green, (biallelic; Pituitary hormone deficiency, combined, 3, MIM# 221750) PMID:10835633 PMID:16394081
- CHD7: green, (monoallelic; CHARGE syndrome, MIM# 214800) PMID:16400610
- SHOX: green, (both monoallelic and biallelic; Langer mesomelic dysplasia, MIM# 249700; Leri-Weill dyschondrosteosis, MIM# 127300)
- SOX3: red, (x-linked; Mental retardation, X-linked, with isolated growth hormone deficiency, MIM#300123; Panhypopituitarism, X-linked, MIM#312000) PMID:15800844 PMID:29175558
- CPAP: amber, (biallelic; Seckel syndrome 4, MIM# 613676) PMID:20522431 PMID:23166506
- MTX2: green, (biallelic; Mandibuloacral dysplasia; growth retardation) PMID:32917887
- IRS1: amber, (biallelic; Syndromic disease, MONDO: 0002254, IRS1-related)
- KRAS: green, (monoallelic; Noonan syndrome 3, MIM# 609942; Cardiofaciocutaneous syndrome 2, MIM# 615278) PMID:21396583 PMID:21797849
- RAD51C: green, (biallelic; Fanconi anaemia, complementation group O, MIM# 613390) PMID:20400963 PMID:29278735
- SHOC2: green, (monoallelic; Noonan syndrome-like with loose anagen hair 1, MIM# 607721) PMID:23918763 PMID:19684605
- PALB2: green, (biallelic; Fanconi anaemia, complementation group N, MIM# 610832) PMID:17200672 PMID:17200671
- SPRED2: green, (biallelic; Noonan syndrome 14, MIM# 619745)
- PRIM1: green, (biallelic; Primordial dwarfism-immunodeficiency-lipodystrophy syndrome, MONDO:0859276) PMID:33060134 PMID:38773012
- GINS2: red, (biallelic; Meier-Gorlin syndrome with craniosynostosis) PMID:34353863
- MAU2: green, (monoallelic; Cornelia de Lange syndrome 7, MIM# 621570) PMID:41332805 PMID:37962004
- ERCC6 (ERCC excision repair 6, chromatin remodeling factor): green, (biallelic; Cerebrooculofacioskeletal syndrome 1, MIM# 214150; MONDO:0008955)
- ZNF699: green, (biallelic; DEGCAGS syndrome, MIM# 619488) PMID:33875846
- PTPN11: green, (monoallelic; LEOPARD syndrome 1, 151100 AD (for reporting use Noonan syndrome with multiple lentigines); Noonan syndrome 1, MIM#163950) PMID:16263833 PMID:17603483
- KDM2A: green, (monoallelic; Neurodevelopmental disorder, MONDO:0700092, KDM2A-related) PMID:41468891
- ATRX: green, (x-linked; ATR-X-related syndrome MONDO:0016980) PMID:20301622
- FOXP4: green, (monoallelic; Neurodevelopmental disorder; multiple congenital abnormalities) PMID:33110267

Panel: Growth failure
This panel contains genes associated with growth failure in infancy/early childhood, either isolated or as part of another disorder. Consider applying this panel in individuals with: -Height Standard Deviation Score (SDS) <-3 (very significant short stature - well below the 0.4th centile) AND at least one of: - History of small for gestational age (birth weight and/or length <-2SDS) - Body disproportion, e.g. discrepancy between stature and head size - Dysmorphic features and congenital anomalies - Abnormalities in the GH-IGF axis (evidence of GH insensitivity or deficiency) and/or other pituitary hormonal deficiencies - Family history of significant short stature (1st and 2nd degree relatives) and/or consanguinity Prior to genomic testing consider: -Chromosomal microarray analysis (e.g. Turner syndrome) -Methylation analysis for Russell-Silver syndrome and Temple syndrome -Skeletal survey Acquired causes of short stature are relatively common. Depending on the specific clinical features present, consider applying the Skeletal dysplasia, Intellectual Disability, and/or Pituitary Hormone deficiency panels. With thanks to Genomics England for the original design of this panel.
